Relations of Homo sapiens RNF41 in MSigDB transcription factor motif sets, through Pathway Commons

RNF41 has its expression controlled by ELK1; MIF; NF1; SP1.